# negative regulation of telomere single strand break repair

Organism: Homo sapiens
Source: Gene Ontology annotations
Aspect: biological process
Evidence codes: NAS non-traceable author statement

Any process that stops, prevents or reduces the frequency, rate or extent of telomere single strand break repair.

Genes annotated directly (1):
- TERF2 (telomeric repeat binding factor 2): involved in, NAS PMID:17395247

Identifier: GO:1903824
Synonyms: down regulation of single strand break repair in telomere; down regulation of telomere single strand break repair; down regulation of telomere single-strand break repair; down regulation of telomeric single strand break repair; down-regulation of single strand break repair in telomere; down-regulation of telomere single strand break repair
Parent terms: is a negative regulation of single strand break repair
Regulates: negatively regulates telomere single strand break repair
